Gene set: maml2
Organism: Homo sapiens
Source: Harmonizome dataset GeneRIF Biological Term Annotations
Set type: biological term
Association: gene-biological term associations from literature-supported statements describing functions of genes
Measurement: association by literature curation
mastermind-like 2 (Drosophila). The protein encoded by this gene is a member of the Mastermind-like family of proteins. All family members are proline and glutamine-rich, and contain a conserved basic domain that binds the ankyrin repeat domain of the intracellular domain of the Notch receptors (ICN1-4) in their N-terminus, and a transcriptional activation domain in their C-terminus. This protein binds to an extended groove that is formed by the interaction of CBF1, Suppressor of Hairless, LAG-1 (CSL) with ICN, and positively regulates Notch signaling. High levels of expression of this gene have been observed in several B cell-derived lymphomas. Translocations resulting in fusion proteins with both CRTC1 and CRTC3 have been implicated in the development of mucoepidermoid carcinomas, while a translocation event with CXCR4 has been linked with chronic lymphocytic leukemia (CLL). Copy number variation in the polyglutamine tract has been observed. [provided by RefSeq, Jan 2015] (NCBI Entrez Gene Database, 84441)

Genes (5):
- CRTC1 (CREB regulated transcription coactivator 1)
- CRTC3 (CREB regulated transcription coactivator 3)
- CXCR4 (C-X-C motif chemokine receptor 4)
- FLT1 (fms related receptor tyrosine kinase 1)
- MAML2 (mastermind like transcriptional coactivator 2)
